# ligand-independent adenylate cyclase-activating G protein-coupled receptor signaling pathway

Organism: Xenopus tropicalis
Source: Gene Ontology annotations
Aspect: biological process
Evidence codes: IBA biological aspect of ancestor

A G protein-coupled receptor signaling pathway in which the receptor constitutively activates adenylate cyclase, without binding to an agonist.

Genes annotated directly (2):
- gpr61 (G protein-coupled receptor 61): involved in, IBA
- LOC100489151 (G-protein coupled receptor 61): involved in, IBA

Identifier: GO:0038035
Parent terms: is a adenylate cyclase-activating G protein-coupled receptor signaling pathway; is a signal transduction in absence of ligand
